Relations of Homo sapiens SRRT in curated interaction databases, through Pathway Commons (part 1 of 2)

SRRT interacts with A2ML1 (BioGRID) [PMID 33961781]; AAGAB (IntAct) [PMID 28877994]; AAK1 (IntAct) [PMID 28877994]; AASDHPPT (IntAct) [PMID 28877994]; AATF (BioGRID) [PMID 31363146]; ABLIM1 (IntAct) [PMID 28877994]; ACAA1 (IntAct) [PMID 28877994]; ACADVL (BioGRID) [PMID 33961781]; ACAT1 (IntAct) [PMID 28877994]; ACBD3 (BioGRID) [PMID 35831314]; ACE2 (BioGRID) [PMID 36057605]; ACLY (IntAct/BioGRID) [PMID 22863883, 28877994]; ACTC1 (IntAct) [PMID 28877994]; ACTG1 (IntAct) [PMID 28877994]; ACTL8 (IntAct) [PMID 28877994]; ACTN1 (IntAct) [PMID 28877994]; ACTN4 (IntAct) [PMID 28877994]; ACTR1A (IntAct) [PMID 28877994]; ACTR2 (IntAct) [PMID 28877994]; ACTR3 (IntAct) [PMID 28877994]; ADA (IntAct) [PMID 28877994]; ADD1 (IntAct) [PMID 28877994]; ADD3 (IntAct) [PMID 28877994]; ADH7 (BioGRID) [PMID 33961781]; ADRM1 (IntAct) [PMID 28877994].
SRRT interacts with AGO2 (IntAct) [PMID 28877994]; AHCY (IntAct) [PMID 28877994]; AHNAK (IntAct) [PMID 28877994]; AHSA1 (IntAct) [PMID 28877994]; AIMP1 (IntAct) [PMID 28877994]; AIMP2 (IntAct) [PMID 28877994]; AKR1B10 (BioGRID) [PMID 33961781]; AKR1C2 (BioGRID) [PMID 33961781]; AKR1C3 (BioGRID) [PMID 33961781]; AKR7L (BioGRID) [PMID 33961781]; ALDH1A3 (BioGRID) [PMID 33961781]; ALDH3A1 (BioGRID) [PMID 33961781]; ALDOA (IntAct) [PMID 28877994]; ALPG (IntAct) [PMID 28877994]; ALPI (IntAct) [PMID 28877994]; ALYREF (BioGRID) [PMID 15998806]; AMY1A (BioGRID) [PMID 33961781]; AMY1B (BioGRID) [PMID 33961781]; AMY1C (BioGRID) [PMID 33961781]; ANLN (BioGRID) [PMID 33961781]; ANXA1 (BioGRID) [PMID 33961781]; ANXA2 (IntAct) [PMID 28877994]; ANXA7 (IntAct) [PMID 28877994]; ANXA8 (BioGRID) [PMID 33961781]; AP1B1 (IntAct) [PMID 28877994].
SRRT interacts with AP1G1 (IntAct) [PMID 28877994]; AP1M1 (IntAct) [PMID 28877994]; AP1M2 (IntAct) [PMID 28877994]; AP2A1 (IntAct) [PMID 28877994]; AP2A2 (IntAct) [PMID 28877994]; AP2B1 (IntAct) [PMID 28877994]; AP2M1 (IntAct) [PMID 28877994]; APEH (BioGRID) [PMID 35831314]; APOBEC3F (IntAct) [PMID 28877994]; APOE (IntAct) [PMID 28877994]; APP (BioGRID) [PMID 21832049]; AR (BioGRID) [PMID 35785414]; ARFGAP1 (IntAct) [PMID 28877994]; ARHGAP24 (BioGRID) [PMID 36168627]; ARHGEF40 (IntAct/BioGRID) [PMID 32203420]; ARPC1A (IntAct) [PMID 28877994]; ARPC1B (IntAct) [PMID 28877994]; ARPC2 (IntAct) [PMID 28877994]; ASB12 (BioGRID) [PMID 24337577]; ASH2L (IntAct) [PMID 28877994]; ATF1 (BioGRID) [PMID 29884807, 35271311]; ATP1A1 (IntAct) [PMID 28877994]; ATP1B3 (IntAct) [PMID 28877994]; ATP6AP1 (IntAct) [PMID 28877994]; ATP6V0A1 (IntAct) [PMID 28877994].
SRRT interacts with ATP6V0D1 (IntAct) [PMID 28877994]; ATP6V1A (IntAct) [PMID 28877994]; ATP6V1C1 (IntAct) [PMID 28877994]; ATXN2L (IntAct) [PMID 28877994]; AURKA (IntAct) [PMID 28877994]; BABAM2 (BioGRID) [PMID 35831314]; BAG5 (IntAct) [PMID 28877994]; BAIAP2 (BioGRID) [PMID 33961781]; BASP1 (IntAct) [PMID 28877994]; BIN1 (IntAct) [PMID 28877994]; BIRC3 (BioGRID) [PMID 30948266]; BMI1 (IntAct/BioGRID) [PMID 24457600, 34316702]; BMP2K (IntAct) [PMID 28877994]; BOD1L1 (IntAct) [PMID 28877994]; BPIFA2 (BioGRID) [PMID 33961781]; BRD4 (BioGRID) [PMID 32416067, 35987950]; BST2 (IntAct) [PMID 28877994]; BUB3 (IntAct) [PMID 28877994]; BZW1 (IntAct) [PMID 28877994]; C10orf88 (IntAct) [PMID 28877994]; C1QBP (IntAct) [PMID 28877994]; C1orf198 (IntAct) [PMID 28877994]; C1orf35 (IntAct) [PMID 28877994]; C3 (BioGRID) [PMID 33961781]; CACNA1C (IntAct/BioGRID) [PMID 21653829].
SRRT interacts with CADM1 (IntAct) [PMID 28877994]; CALCOCO1 (IntAct) [PMID 28877994]; CALCOCO2 (IntAct) [PMID 28877994]; CALD1 (IntAct) [PMID 28877994]; CALML3 (BioGRID) [PMID 33961781]; CALR (IntAct) [PMID 28877994]; CAPG (BioGRID) [PMID 33961781]; CAPRIN1 (IntAct) [PMID 28877994]; CAPZA1 (IntAct) [PMID 28877994]; CAPZA2 (IntAct) [PMID 28877994]; CASK (IntAct) [PMID 28877994]; CBX3 (BioGRID) [PMID 35831314]; CC2D1B (BioGRID) [PMID 35831314]; CCAR2 (IntAct) [PMID 28877994]; CCNA2 (IntAct/BioGRID) [PMID 26496610]; CCNF (BioGRID) [PMID 36114006]; CCNY (IntAct) [PMID 28877994]; CCT3 (IntAct) [PMID 28877994]; CCT5 (IntAct) [PMID 28877994]; CCT6A (IntAct) [PMID 28877994]; CCT8 (IntAct) [PMID 28877994]; CD274 (BioGRID) [PMID 32941674]; CD2AP (IntAct) [PMID 28877994]; CD55 (IntAct) [PMID 28877994]; CD9 (BioGRID) [PMID 33961781].
SRRT interacts with CDCA3 (IntAct) [PMID 28877994]; CDH1 (IntAct) [PMID 28877994]; CDK11A (IntAct/BioGRID) [PMID 32707033]; CEBPA (IntAct) [PMID 28877994]; CENPA (BioGRID) [PMID 15009096]; CES1 (BioGRID) [PMID 33961781]; CFL1 (IntAct) [PMID 28877994]; CFTR (IntAct) [PMID 36012204]; CGN (IntAct) [PMID 28877994]; CHD3 (IntAct/BioGRID) [PMID 16169070, 28977666]; CHD4 (BioGRID) [PMID 28977666, 32744500]; CHMP4B (IntAct) [PMID 28877994]; CHORDC1 (IntAct) [PMID 28877994]; CIAO1 (IntAct) [PMID 28877994]; CIAPIN1 (IntAct) [PMID 28877994]; CIC (BioGRID) [PMID 29844126]; CKAP4 (IntAct) [PMID 28877994]; CKB (IntAct) [PMID 28877994]; CLCA4 (BioGRID) [PMID 33961781]; CLDND1 (IntAct) [PMID 28877994]; CLINT1 (IntAct) [PMID 28877994]; CLIP1 (BioGRID) [PMID 33961781]; CLK2 (IntAct/BioGRID) [PMID 28514442, 32707033]; CLK3 (BioGRID) [PMID 33961781]; CLNS1A (IntAct) [PMID 28877994].
SRRT interacts with CLTA (IntAct) [PMID 28877994]; CLTB (IntAct) [PMID 28877994]; CLTC (IntAct) [PMID 28877994]; CLU (IntAct) [PMID 28877994]; CMAS (IntAct) [PMID 28877994]; CNN2 (IntAct) [PMID 28877994]; CNN3 (IntAct) [PMID 28877994]; CNP (IntAct) [PMID 28877994]; CNTN4 (IntAct) [PMID 28877994]; COBL (IntAct) [PMID 28877994]; COBLL1 (IntAct/BioGRID) [PMID 28877994, 35831314]; COPG1 (IntAct) [PMID 28877994]; COPS3 (IntAct) [PMID 28877994]; COPS4 (IntAct) [PMID 28877994]; COPS8 (BioGRID) [PMID 22863883]; CORO1B (IntAct) [PMID 28877994]; CORO1C (IntAct) [PMID 28877994]; CPNE1 (IntAct) [PMID 28877994]; CPSF2 (BioGRID) [PMID 33961781]; CPSF3 (IntAct) [PMID 28877994]; CPSF6 (BioGRID) [PMID 35271311]; CRABP2 (BioGRID) [PMID 33961781]; CRACD (IntAct) [PMID 28877994]; CRKL (IntAct) [PMID 28877994]; CRNN (BioGRID) [PMID 33961781].
SRRT interacts with CRYAB (BioGRID) [PMID 33961781]; CSNK1A1 (IntAct) [PMID 28877994]; CSNK1D (IntAct) [PMID 28877994]; CSNK1G3 (IntAct) [PMID 28877994]; CSNK2A1 (IntAct/BioGRID) [PMID 22113938, 28877994]; CST2 (BioGRID) [PMID 33961781]; CST4 (BioGRID) [PMID 33961781]; CTNNA1 (IntAct) [PMID 28877994]; CTNNB1 (IntAct) [PMID 28877994]; CTNND1 (IntAct) [PMID 28877994]; CTTN (IntAct) [PMID 28877994]; CUL3 (IntAct/BioGRID) [PMID 21145461]; CUL4A (BioGRID) [PMID 35831314]; CUL7 (BioGRID) [PMID 24711643]; CXADR (IntAct) [PMID 28877994]; CXXC1 (IntAct) [PMID 28877994]; DAB2 (IntAct) [PMID 28877994]; DBN1 (IntAct) [PMID 28877994]; DBNL (BioGRID) [PMID 35831314]; DCAF7 (IntAct) [PMID 28877994]; DCP1A (IntAct) [PMID 28877994]; DCP1B (IntAct) [PMID 28877994]; DCUN1D3 (IntAct) [PMID 28877994]; DDB1 (BioGRID) [PMID 35831314]; DDX1 (IntAct) [PMID 28877994].
SRRT interacts with DDX17 (IntAct) [PMID 28877994]; DDX20 (IntAct) [PMID 28877994]; DDX21 (IntAct/BioGRID) [PMID 28877994, 35271311]; DDX39B (BioGRID) [PMID 27684187, 35271311]; DDX3X (IntAct) [PMID 28877994]; DDX41 (IntAct) [PMID 28877994]; DDX42 (IntAct) [PMID 28877994]; DDX5 (IntAct) [PMID 28877994]; DDX6 (IntAct) [PMID 28877994]; DENND1A (IntAct) [PMID 28877994]; DHCR7 (IntAct) [PMID 28877994]; DHPS (IntAct) [PMID 28877994]; DHRS1 (BioGRID) [PMID 33961781]; DHX15 (IntAct) [PMID 28877994]; DHX38 (BioGRID) [PMID 35831314]; DHX9 (BioGRID) [PMID 22939629]; DICER1 (IntAct) [PMID 28877994]; DLD (IntAct/BioGRID) [PMID 29128334]; DLG1 (IntAct) [PMID 28877994]; DLST (IntAct) [PMID 28877994]; DNAJA1 (IntAct) [PMID 28877994]; DNAJA2 (IntAct) [PMID 28877994]; DNAJA3 (IntAct) [PMID 28877994]; DNAJB1 (IntAct) [PMID 28877994]; DNAJB11 (IntAct) [PMID 28877994].
SRRT interacts with DNAJB12 (IntAct) [PMID 28877994]; DNAJB2 (IntAct) [PMID 28877994]; DNMBP (IntAct) [PMID 28877994]; DPP4 (IntAct) [PMID 28877994]; DRG1 (IntAct) [PMID 28877994]; DSC2 (BioGRID) [PMID 33961781]; DSG2 (IntAct) [PMID 28877994]; DSG3 (BioGRID) [PMID 33961781]; DSP (IntAct) [PMID 28877994]; DYRK2 (IntAct/BioGRID) [PMID 32707033]; ECM1 (BioGRID) [PMID 33961781]; ECT2 (BioGRID) [PMID 31586073]; EDC3 (IntAct) [PMID 28877994]; EDC4 (IntAct) [PMID 28877994]; EED (BioGRID) [PMID 24457600]; EEF1A1 (IntAct) [PMID 28877994]; EEF1D (IntAct/BioGRID) [PMID 26344197, 28877994]; EEF1G (IntAct) [PMID 28877994]; EEF2 (IntAct) [PMID 28877994]; EFTUD2 (BioGRID) [PMID 28515276]; EHD1 (IntAct) [PMID 28877994]; EIF2S1 (IntAct) [PMID 28877994]; EIF3A (IntAct) [PMID 28877994]; EIF3B (IntAct) [PMID 28877994]; EIF3D (IntAct) [PMID 28877994].
SRRT interacts with EIF3G (IntAct) [PMID 28877994]; EIF3H (IntAct) [PMID 28877994]; EIF3I (IntAct) [PMID 28877994]; EIF3J (IntAct) [PMID 28877994]; EIF3M (IntAct) [PMID 28877994]; EIF4A1 (IntAct) [PMID 28877994]; EIF4A3 (IntAct/BioGRID) [PMID 28877994, 35831314]; EIF4B (IntAct) [PMID 28877994]; EIF4ENIF1 (IntAct) [PMID 28877994]; ELAVL1 (IntAct) [PMID 28877994]; ELAVL2 (IntAct/BioGRID) [PMID 28514442, 33961781]; EMD (IntAct) [PMID 28877994]; EML4 (IntAct) [PMID 28877994]; EMP2 (IntAct) [PMID 28877994]; ENDOU (BioGRID) [PMID 33961781]; EP300 (BioGRID) [PMID 33742100]; EPB41L1 (IntAct) [PMID 28877994]; EPB41L2 (IntAct) [PMID 28877994]; EPB41L5 (IntAct) [PMID 28877994]; EPCAM (IntAct) [PMID 28877994]; EPN1 (IntAct) [PMID 28877994]; EPN3 (IntAct) [PMID 28877994]; EPRS1 (IntAct) [PMID 28877994]; EPS15 (IntAct) [PMID 28877994]; EPS15L1 (IntAct) [PMID 28877994].
SRRT interacts with EPS8L1 (BioGRID) [PMID 33961781]; EPS8L2 (IntAct/BioGRID) [PMID 28877994, 33961781]; EPSTI1 (IntAct) [PMID 28877994]; ERAL1 (IntAct) [PMID 28877994]; ERLIN1 (IntAct) [PMID 28877994]; ERLIN2 (IntAct) [PMID 28877994]; ERP44 (IntAct) [PMID 28877994]; ESR1 (IntAct/BioGRID) [PMID 31527615]; ESR2 (BioGRID) [PMID 29509190]; EVPL (BioGRID) [PMID 33961781]; EWSR1 (BioGRID) [PMID 24999758]; EXOSC7 (IntAct) [PMID 28877994]; EXOSC8 (IntAct) [PMID 28877994]; EZR (IntAct) [PMID 28877994]; FAM162A (BioGRID) [PMID 22939629]; FAM221A (IntAct) [PMID 28877994]; FANCD2 (BioGRID) [PMID 31180492]; FARP1 (IntAct) [PMID 28877994]; FASN (IntAct) [PMID 28877994]; FBP1 (BioGRID) [PMID 32041737]; FBXO22 (IntAct) [PMID 28877994]; FBXO7 (IntAct/BioGRID) [PMID 26496610]; FCHO2 (IntAct) [PMID 28877994]; FDFT1 (IntAct) [PMID 28877994]; FH (IntAct) [PMID 28877994].
SRRT interacts with FLII (IntAct) [PMID 28877994]; FLNA (IntAct) [PMID 28877994]; FLOT1 (IntAct) [PMID 28877994]; FLOT2 (IntAct) [PMID 28877994]; FMNL2 (IntAct) [PMID 28877994]; FMR1 (IntAct) [PMID 28877994]; FN3K (IntAct) [PMID 28877994]; FOLR1 (IntAct) [PMID 28877994]; FURIN (BioGRID) [PMID 34709727]; FUS (IntAct/BioGRID) [PMID 28877994, 29884807, 35271311]; FXR1 (IntAct) [PMID 28877994]; FZR1 (BioGRID) [PMID 33306668]; G3BP1 (IntAct/BioGRID) [PMID 26777405, 28877994, 35831314]; G3BP2 (IntAct) [PMID 28877994]; GABARAPL1 (IntAct) [PMID 20562859]; GAK (IntAct) [PMID 28877994]; GANAB (IntAct) [PMID 28877994]; GAPDH (IntAct) [PMID 28877994]; GATA4 (BioGRID) [PMID 35182466]; GBP6 (BioGRID) [PMID 33961781]; GDI2 (IntAct) [PMID 28877994]; GEMIN2 (IntAct) [PMID 28877994]; GEMIN4 (IntAct/BioGRID) [PMID 21988832, 28877994]; GEMIN5 (IntAct) [PMID 28877994]; GEMIN8 (IntAct) [PMID 28877994].
SRRT interacts with GGH (IntAct) [PMID 28877994]; GIPC1 (IntAct) [PMID 28877994]; GIT1 (IntAct/BioGRID) [PMID 16169070]; GJA1 (IntAct) [PMID 28877994]; GLDC (IntAct/BioGRID) [PMID 28877994, 34244482]; GLG1 (IntAct) [PMID 28877994]; GLRX3 (IntAct) [PMID 28877994]; GNA11 (IntAct) [PMID 28877994]; GNA13 (IntAct) [PMID 28877994]; GNAI2 (IntAct) [PMID 28877994]; GNAI3 (IntAct) [PMID 28877994]; GNAQ (IntAct) [PMID 28877994]; GNAS (IntAct) [PMID 28877994]; GNB1 (IntAct) [PMID 28877994]; GNB2 (IntAct) [PMID 28877994]; GNPDA1 (IntAct) [PMID 28877994]; GPC1 (IntAct) [PMID 28877994]; GPC3 (IntAct) [PMID 28877994]; GPRC5A (IntAct) [PMID 28877994]; GPRC5C (IntAct) [PMID 28877994]; GRK4 (IntAct/BioGRID) [PMID 32707033]; GSN (IntAct) [PMID 28877994]; GTF2E2 (IntAct/BioGRID) [PMID 28514442]; GTF2F2 (BioGRID) [PMID 26344197]; GTF2I (IntAct) [PMID 28877994].
SRRT interacts with GULP1 (IntAct) [PMID 28877994]; H1-2 (IntAct) [PMID 28877994]; H1-5 (IntAct) [PMID 28877994]; H4C1 (BioGRID) [PMID 30804502]; H4C11 (BioGRID) [PMID 30804502]; H4C12 (BioGRID) [PMID 30804502]; H4C13 (BioGRID) [PMID 30804502]; H4C14 (BioGRID) [PMID 30804502]; H4C15 (BioGRID) [PMID 30804502]; H4C16 (BioGRID) [PMID 30804502]; H4C2 (BioGRID) [PMID 30804502]; H4C3 (BioGRID) [PMID 30804502]; H4C4 (BioGRID) [PMID 30804502]; H4C5 (BioGRID) [PMID 30804502]; H4C6 (BioGRID) [PMID 30804502]; H4C8 (BioGRID) [PMID 30804502]; H4C9 (BioGRID) [PMID 30804502]; HADHA (IntAct) [PMID 28877994]; HADHB (IntAct) [PMID 28877994]; HAPSTR1 (BioGRID) [PMID 35776542]; HCFC1 (IntAct) [PMID 28877994]; HDAC1 (BioGRID) [PMID 35831314]; HDLBP (IntAct/BioGRID) [PMID 28877994, 36244648]; HELZ (IntAct) [PMID 28877994]; HIP1 (IntAct) [PMID 28877994].
SRRT interacts with HLA-A (IntAct) [PMID 28877994]; HMGB1 (IntAct/BioGRID) [PMID 29721183]; HMGCS1 (BioGRID) [PMID 33961781]; HNF4A (BIND) [PMID 14988562]; HNRNPA0 (IntAct) [PMID 28877994]; HNRNPA1 (IntAct/BioGRID) [PMID 22446626, 28877994]; HNRNPA2B1 (IntAct) [PMID 28877994]; HNRNPA3 (IntAct) [PMID 28877994]; HNRNPAB (IntAct) [PMID 28877994]; HNRNPC (IntAct) [PMID 28877994]; HNRNPD (IntAct) [PMID 28877994]; HNRNPDL (IntAct) [PMID 28877994]; HNRNPF (IntAct) [PMID 28877994]; HNRNPH3 (IntAct) [PMID 28877994]; HNRNPK (IntAct/BioGRID) [PMID 22365833, 28877994]; HNRNPL (IntAct/BioGRID) [PMID 28877994, 35271311]; HNRNPM (IntAct/BioGRID) [PMID 22939629, 28877994]; HNRNPUL2 (BioGRID) [PMID 33961781]; HSD17B4 (IntAct) [PMID 28877994]; HSDL2 (IntAct) [PMID 28877994]; HSP90AA1 (IntAct) [PMID 28877994]; HSP90AB1 (IntAct) [PMID 28877994]; HSP90B1 (IntAct) [PMID 28877994]; HSPA1A (IntAct) [PMID 28877994]; HSPA1B (IntAct) [PMID 28877994].
SRRT interacts with HSPA5 (IntAct/BioGRID) [PMID 28877994, 35831314]; HSPA8 (IntAct/BioGRID) [PMID 22365833, 28877994, 35831314]; HSPA9 (IntAct) [PMID 28877994]; HSPBP1 (IntAct) [PMID 28877994]; HSPD1 (IntAct) [PMID 28877994]; HSPH1 (IntAct) [PMID 28877994]; HTR6 (IntAct/BioGRID) [PMID 28298427]; HTT (IntAct) [PMID 17500595, 32814053]; HYCC1 (IntAct) [PMID 28877994]; HYPK (BioGRID) [PMID 23272104]; IARS1 (IntAct) [PMID 28877994]; IDH1 (IntAct) [PMID 28877994]; IGF2BP1 (IntAct) [PMID 28877994]; IGF2BP2 (IntAct) [PMID 28877994]; IGF2BP3 (IntAct) [PMID 28877994]; IL1RN (BioGRID) [PMID 33961781]; ILF2 (IntAct) [PMID 28877994]; IMMT (IntAct/BioGRID) [PMID 16169070]; INPP5A (IntAct) [PMID 28877994]; IP6K3 (IntAct/BioGRID) [PMID 26496610]; IQGAP1 (IntAct) [PMID 28877994]; ITM2B (IntAct) [PMID 28877994]; IVL (BioGRID) [PMID 33961781]; JUN (IntAct) [PMID 25609649]; JUP (IntAct/BioGRID) [PMID 28877994, 33961781].
SRRT interacts with KCTD3 (IntAct) [PMID 28877994]; KHDRBS1 (IntAct) [PMID 28877994]; KHSRP (IntAct) [PMID 28877994]; KIF14 (BioGRID) [PMID 31586073]; KIF23 (BioGRID) [PMID 35831314]; KIF5B (IntAct) [PMID 28877994]; KIN (IntAct) [PMID 28877994]; KPNA1 (IntAct) [PMID 28877994]; KPNA2 (BioGRID) [PMID 35271311]; KPNA3 (IntAct) [PMID 28877994]; KPNB1 (IntAct) [PMID 28877994]; LACTB (IntAct) [PMID 28877994]; LAD1 (IntAct) [PMID 28877994]; LARP1 (IntAct) [PMID 28877994]; LASP1 (IntAct) [PMID 28877994]; LDHA (IntAct) [PMID 28877994]; LDHB (IntAct) [PMID 28877994]; LGALS8 (IntAct) [PMID 28877994]; LGR4 (BioGRID) [PMID 24639526]; LIMA1 (IntAct) [PMID 28877994]; LIMCH1 (IntAct) [PMID 28877994]; LIMS1 (BioGRID) [PMID 26186194]; LIN28A (IntAct/BioGRID) [PMID 24778252, 34816099]; LINC00624 (BioGRID) [PMID 32869873]; LMNA (IntAct) [PMID 28877994].
SRRT interacts with LMNB1 (IntAct) [PMID 28877994]; LMO7 (IntAct) [PMID 28877994]; LRPAP1 (IntAct) [PMID 28877994]; LRPPRC (IntAct) [PMID 28877994]; LRRC59 (IntAct) [PMID 28877994]; LRRK2 (IntAct) [PMID 31046837]; LSM11 (IntAct) [PMID 28877994]; LSM14A (IntAct) [PMID 28877994]; LUC7L (IntAct/BioGRID) [PMID 26186194, 28514442, 33961781]; LUC7L2 (BioGRID) [PMID 26186194]; LUZP1 (IntAct) [PMID 28877994]; LUZP4 (BioGRID) [PMID 25662211]; MAB21L4 (BioGRID) [PMID 33961781]; MACROH2A1 (BioGRID) [PMID 33961781]; MAGEA1 (IntAct/BioGRID) [PMID 26496610]; MAGED2 (BioGRID) [PMID 22863883]; MALSU1 (IntAct) [PMID 28877994]; MAOB (BioGRID) [PMID 33961781]; MAP1LC3A (IntAct) [PMID 20562859]; MAP4 (IntAct) [PMID 28877994]; MAP7D2 (IntAct) [PMID 28877994]; MAPK1 (IntAct) [PMID 28877994]; MAPK14 (IntAct) [PMID 28877994]; MAPT (IntAct) [PMID 35063084]; MARCKS (IntAct) [PMID 28877994].
SRRT interacts with MARCKSL1 (IntAct) [PMID 28877994]; MATR3 (IntAct) [PMID 28877994]; MBD3 (BioGRID) [PMID 35831314]; MCM2 (BioGRID) [PMID 35831314]; MCM3 (IntAct) [PMID 28877994]; MCM4 (BioGRID) [PMID 35831314]; MCM5 (IntAct) [PMID 28877994]; MCM6 (BioGRID) [PMID 35831314]; MCM7 (BioGRID) [PMID 35831314]; MDH1 (IntAct) [PMID 28877994]; MDH2 (IntAct) [PMID 28877994]; MED4 (IntAct) [PMID 28877994]; MFGE8 (IntAct) [PMID 28877994]; MGLL (BioGRID) [PMID 33961781]; MICALL1 (IntAct) [PMID 28877994]; MISP (IntAct) [PMID 28877994]; MKRN2 (BioGRID) [PMID 32460013]; MOCOS (IntAct) [PMID 28877994]; MOV10 (IntAct) [PMID 28877994]; MPRIP (IntAct) [PMID 28877994]; MRPL42 (BioGRID) [PMID 33961781]; MSI2 (IntAct) [PMID 28877994]; MTUS1 (IntAct) [PMID 28877994]; MTUS2 (IntAct) [PMID 28877994]; MUC7 (BioGRID) [PMID 33961781].
SRRT interacts with MVP (IntAct) [PMID 28877994]; MX1 (BioGRID) [PMID 33961781]; MYC (BioGRID) [PMID 29467282, 35013218, 36424410]; MYCN (BioGRID) [PMID 35013218]; MYH9 (IntAct) [PMID 28877994]; MYL12B (IntAct) [PMID 28877994]; MYL6 (IntAct) [PMID 28877994]; MYO18A (IntAct) [PMID 28877994]; MYO1B (IntAct) [PMID 28877994]; MYO1D (IntAct) [PMID 28877994]; MYO6 (IntAct) [PMID 28877994]; MYOF (IntAct) [PMID 28877994]; NACA (IntAct) [PMID 28877994]; NAGK (IntAct) [PMID 28877994]; NAP1L1 (IntAct) [PMID 28877994]; NAPA (IntAct) [PMID 28877994]; NAPG (IntAct) [PMID 28877994]; NARS1 (BioGRID) [PMID 33961781]; NCBP1 (IntAct/BioGRID) [PMID 26496610, 28877994, 32960270]; NCBP2 (IntAct/BioGRID) [PMID 24981860, 26382858, 29395067, 32960270]; NCBP3 (IntAct/BioGRID) [PMID 26382858, 32960270, 34079125]; NCL (IntAct) [PMID 28877994]; NDE1 (IntAct) [PMID 28877994]; NDN (IntAct/BioGRID) [PMID 32529326]; NDRG1 (BioGRID) [PMID 33961781].
SRRT interacts with NDUFS2 (IntAct) [PMID 28877994]; NECAP1 (IntAct) [PMID 28877994]; NHERF2 (IntAct) [PMID 28877994]; NIBAN2 (BioGRID) [PMID 33961781]; NOTCH1 (IntAct/BioGRID) [PMID 23022380]; NPM1 (IntAct/BioGRID) [PMID 23402259, 28877994]; NSF (IntAct) [PMID 28877994]; NTAQ1 (IntAct/BioGRID) [PMID 28514442, 33961781]; NTRK1 (BioGRID) [PMID 25921289]; NUCKS1 (BioGRID) [PMID 35831314]; NUDC (IntAct) [PMID 28877994]; NUFIP2 (IntAct) [PMID 28877994]; NUMB (IntAct) [PMID 28877994]; NUP43 (BioGRID) [PMID 37689310]; NUP93 (BioGRID) [PMID 35831314]; NUPR1 (BioGRID) [PMID 32780723]; NWD1 (IntAct) [PMID 28877994]; OAS1 (IntAct) [PMID 28877994]; OAT (IntAct) [PMID 28877994]; OBSL1 (BioGRID) [PMID 24711643]; OCLN (IntAct) [PMID 28877994]; OCRL (IntAct) [PMID 28877994]; OGFOD1 (BioGRID) [PMID 26344197]; OGT (IntAct) [PMID 28877994]; OLA1 (IntAct) [PMID 28877994].